Set: MAPK14
Species: Homo sapiens
Database: Harmonizome dataset Hub Proteins Protein-Protein Interactions
Description: mitogen-activated protein kinase 14. The protein encoded by this gene is a member of the MAP kinase family. MAP kinases act as an integration point for multiple biochemical signals, and are involved in a wide variety of cellular processes such as proliferation, differentiation, transcription regulation and development. This kinase is activated by various environmental stresses and proinflammatory cytokines. The activation requires its phosphorylation by MAP kinase kinases (MKKs), or its autophosphorylation triggered by the interaction of MAP3K7IP1/TAB1 protein with this kinase. The substrates of this kinase include transcription regulator ATF2, MEF2C, and MAX, cell cycle regulator CDC25B, and tumor suppressor p53, which suggest the roles of this kinase in stress related transcription and cell cycle regulation, as well as in genotoxic stress response. Four alternatively spliced transcript variants of this gene encoding distinct isoforms have been reported. [provided by RefSeq, Jul 2008] (NCBI Entrez Gene Database, 1432)
Link: http://www.ncbi.nlm.nih.gov/gene/1432
Set type: hub protein
Association: protein-hub protein associations from aggregated protein-protein interaction data
Measurement: association by data aggregation

Genes (543):
ACIN1, ACLY, ADAM17, AFDN, AGAP2, AGPS, AIMP1, AKT1, AKT1S1, ANK1, ANLN, AP3D1, AR, ARFGAP1, ARHGAP12, ARHGAP33, ARHGEF12, ARID4B, ARRB1, ASPH, ATF2, ATN1, ATR, ATRX, ATXN2L,
AXIN1, BAD, BAG3, BAG6, BAZ1B, BAZ2A, BCAS1, BCL2, BCL2L11, BCL7C, BCL9, BCR, BIN1, BIRC5, BRD2, BRD4, BTG2, CALD1, CAMKK2, CANX, CARD14, CASP3, CASP8, CASP9, CBFA2T2,
CCAR1, CCDC14, CCDC88B, CCDC97, CCND2, CCNE1, CCNK, CDC25A, CDC25B, CDC25C, CDC27, CDC42, CDC6, CDK12, CDK4, CDKN1A, CDKN1B, CDO1, CDX2, CENPC, CENPE, CHAF1B, CHD3, CHD4, CHTF18,
CKAP5, CLASP2, CLTC, CNOT3, COPA, COPB1, COPS5, CREB1, CRYAB, CSNK1E, CSNK2A1, CSNK2A2, CSNK2B, CSTF2T, CTR9, CUX1, DAB2, DAGLA, DAXX, DDIT3, DDX42, DHX9, DLG4, DLGAP1, DLGAP5,
DLX5, DMTN, DOCK7, DUSP1, DUSP10, DUSP14, DUSP16, DUSP2, DUSP22, DUSP26, DUSP3, DUSP4, DUSP5, DUSP6, DUSP7, DUSP8, DUSP9, DYNC1LI1, DYRK1B, E2F1, EEA1, EEF1A1, EEF2K, EGFR, EIF2AK2,
EIF2S1, EIF3B, EIF4EBP1, EIF4ENIF1, EIF5B, ELAVL1, ELK1, ELK3, ELK4, EMSY, EP400, EPB41L1, EPB41L2, EPB42, EPRS1, ERCC5, ESR1, ETS1, ETS2, ETV1, ETV6, EVPL, EWSR1, EXO1, EZH2,
FANCD2, FEN1, FGFR1, FIP1L1, FKBP5, FKBP8, FLNA, FMN2, FNBP4, FOS, FOXM1, FOXO1, FUBP1, FYN, G3BP2, GABBR2, GADD45A, GAP43, GATAD2A, GATAD2B, GBF1, GDF15, GIGYF2, GJA1, GLCCI1,
GMFB, GRB10, GRB2, GRK2, GSE1, GSTP1, GTF2F1, GTF2IRD1, GTF3C1, H1-5, H3-3B, H3C1, HBP1, HDLBP, HELZ2, HIVEP1, HMGN1, HMOX1, HNF4A, HNRNPA1, HNRNPD, HNRNPDL, HOMEZ, HSF1, HSF4,
HSPB8, HTRA2, ID2, IDH3G, IER3, IFNAR2, IKBKB, IL2RG, ILF3, INTS6L, IRAK1, IRS1, IRS2, JDP2, JPH1, JUN, JUNB, JUND, KANSL1, KARS1, KCNB1, KCNE1, KCTD16, KDM2B, KDM3A,
KDM5A, KHDRBS1, KHSRP, KIF11, KIF2A, KMT2A, KMT2C, KRT18, KRT5, KRT6B, KRT8, LAD1, LARP4, LAT, LBR, LCK, LCP1, LCP2, LIG1, LIMK1, LIPE, LMO7, MAFA, MAOA, MAP1A,
MAP2, MAP2K1, MAP2K3, MAP2K4, MAP2K6, MAP2K7, MAP3K5, MAP3K6, MAP3K7, MAP4, MAP4K3, MAPK1, MAPK11, MAPK12, MAPK14, MAPK3, MAPK4, MAPK8, MAPK8IP1, MAPK9, MAPKAP1, MAPKAPK2, MAPKAPK3, MAPKAPK5, MARS1,
MATR3, MAX, MBP, MECP2, MED1, MEF2A, MEF2B, MEF2C, MEF2D, MGMT, MIB1, MIDEAS, MINK1, MITF, MKI67, MKNK1, MKNK2, MN1, MOB3B, MSH6, MTA1, MUC12, MYB, MYBL2, MYC,
MYCN, MYEF2, MYF6, MYL4, MYO5A, MZF1, NBR1, NCAM1, NCAPD3, NCF1, NCF1C, NCOA1, NCOA2, NCOA3, NCOR1, NEFH, NEFL, NEFM, NELFA, NEUROD1, NFATC1, NFATC4, NFRKB, NKTR, NME2,
NOC2L, NOD2, NOL3, NOLC1, NOTCH2, NOXA1, NR2F6, NR3C1, NR5A1, NUCLEOLIN, NUP153, NUP98, OTUD7B, PACS1, PAK1, PAK6, PALM, PAPOLG, PCDH7, PCF11, PCIF1, PCLO, PCM1, PDLIM4, PDX1,
PEPD, PHF12, PHF21A, PHF3, PI4K2B, PIP4K2B, PITPNM1, PKN1, PKP4, PLA2G4A, PLAA, PLCB1, PLCB2, PLEKHA6, PLXNA2, PML, POLA1, POLA2, POLR1G, POLR2A, PPARA, PPARG, PPARGC1A, PPFIA1, PPM1A,
PPP1CB, PPP1R1A, PPP1R9A, PPP2CA, PPP4R3A, PRKCB, PRKCE, PRKCZ, PRP4K, PRRC2A, PSEN1, PSIP1, PSMD1, PTBP2, PTPN1, PTPN5, PTPN7, PTPRR, PXN, RAB4A, RANBP10, RANBP2, RANGAP1, RARA, RARG,
RAVER1, RB1, RBL1, RBL2, RBMXL2, RBSN, RCAN1, RCN2, RELA, RET, RIMS1, ROBO1, RPA2, RPL22, RPL41, RPS6KA1, RPS6KA3, RPS6KA4, RPS6KA5, RPS6KB1, RPTOR, RRBP1, RUNX1, S100A9, SAP30,
SCAF11, SCAF4, SCFD1, SCN8A, SENP6, SF1, SGK1, SHC1, SIAH2, SIN3A, SIPA1, SIRT1, SIT1, SKIC2, SLC12A2, SLC20A1, SLC44A1, SLC4A10, SLC9A1, SLCO4A1, SMAD3, SMAD7, SMARCA5, SMARCAD1, SMARCC1,
SMTN, SNAP91, SNAPC4, SNAPIN, SNTA1, SNW1, SON, SORBS3, SOS1, SP1, SP7, SPAG9, SPEN, SPIB, SPTBN1, SQSTM1, SRRM1, SRRM2, SRSF2, SRSF5, SRSF7, SSH1, STAT1, STAT3, STAT4,
STK10, STK39, STMN1, STMN2, STUB1, STX7, STXBP1, SUPT20H, TAB1, TACC3, TAF2, TAF3, TAF6, TCEA1, TCF20, TCF3, TCOF1, TERF2, TERF2IP, TFCP2, TGFBR1, TH, THOC1, THOC2, THRAP3,
TJP1, TJP2, TKT, TLE3, TLE5, TLN2, TOLLIP, TP53, TPX2, TRA2B, TRAF6, TRERF1, TSC1, TWIST1, UBA1, UBE2A, UBQLN2, UBTF, UNC13B, UNG, USF1, USP10, USP19, VDAC1, WEE1,
XPA, XPO6, YBX3, YLPM1, YWHAB, YY1AP1, ZAP70, ZBTB40, ZBTB7A, ZC3HC1, ZFP36, ZFP36L1, ZFPM1, ZMYND8, ZNF142, ZNF148, ZNF335, ZNHIT1
